telomeric loop disassembly
Caenorhabditis elegans, Gene Ontology annotations

The telomere maintenance process in which telomeric loops are disassembled to permit efficient telomere replication.

Identifier: GO:0090657
Synonyms: T loop disassembly; t-loop disassembly
Parent terms: is a telomere maintenance
Aspect: biological process
Evidence codes: IBA biological aspect of ancestor

Genes annotated directly (1):
- rtel-1 (Regulator of telomere elongation helicase 1 homolog): involved in, IBA
